# EARLY-ONSET PARKINSONS DISEASE

Organism: Homo sapiens
Source: Enrichr library GWAS Catalog 2025
Set type: genes mapped to variants associated with a trait
Resource: https://www.ebi.ac.uk/gwas

Genes (11):
ADAMTS9 CEL COL18A1 FER FRRS1L PBX1 PPFIBP1 WWOX ZFAT ZNF277 ZNF98
